Organism: Homo sapiens
Source: Probes & Drugs

Targets (6):
- ALDH1A1 (aldehyde dehydrogenase 1 family member A1): biochemical pActivity 4.35
- FTL (ferritin light chain): biochemical pActivity 4.3
- KMT2A (lysine methyltransferase 2A): biochemical pActivity 4.4
- MAPT (microtubule associated protein tau): biochemical pActivity 4.75
- MEN1 (menin 1): biochemical pActivity 4.4
- POLB (DNA polymerase beta): biochemical pActivity 4.35

Compound: WAY-307096
